188 min post first-cleavage Ce
Caenorhabditis elegans, WormBase development annotations

The time period encompassing the 188th minute post first cleavage at 20 Centigrade with respect to Sulston's lineage tree.

Identifier: WBls:0000299
Parent terms: is a occurrent; is a C. elegans life stage occurring during gastrulation; part of gastrulating embryo Ce

Genes expressed at this stage: WBPaper00040986 (109):
- fkh-4 (Forkhead box protein fkh-4)
- sdz-28 (BTB domain-containing protein)
- ref-1 (Regulator of fusion ref-1)
- ceh-43 (Homeobox domain-containing protein;Homeobox protein ceh-43)
- F21D5.9 (C2H2-type domain-containing protein)
- isw-1 (Chromatin-remodeling complex ATPase chain isw-1)
- lin-39 (Homeobox protein lin-39)
- rbm-26 (C3H1-type domain-containing protein;RRM domain-containing protein)
- dpy-31 (Zinc metalloproteinase dpy-31)
- lin-11 (Protein lin-11)
- pes-1 (Forkhead box protein pes-1)
- die-1 (C2H2-type domain-containing protein)
- nhr-79 (Nuclear hormone receptor family member nhr-79;Nuclear receptor domain-containing protein)
- ceh-36 (Homeobox protein ceh-36)
- pha-4 (Defective pharyngeal development protein 4)
- ceh-6 (Homeobox protein ceh-6)
- sdz-38 (C2H2-type domain-containing protein)
- nhr-69 (Nuclear hormone receptor family member nhr-69)
- nhr-49 (NR LBD domain-containing protein;Nuclear hormone receptor family member nhr-49)
- end-1 (GATA-type domain-containing protein)
- ceh-41 (Homeobox domain-containing protein)
- eef-1A.1 (Elongation factor 1-alpha)
- dsl-1 (Delta-like protein dsl-1)
- sdc-2 (Sex determination and dosage compensation protein sdc-2)
- R144.3 (C2H2-type domain-containing protein)
- mir-57 (ncRNA)
- ref-2 (Zinc finger transcription factor ref-2)
- dpl-1 (Transcription factor dpl-1)
- glp-1 (glp-1/Notch intracellular domain)
- pax-3 (Paired box protein 3 homolog)
- egl-5 (Homeobox protein egl-5)
- lin-13 (Zinc finger protein lin-13)
- T22C8.3 (C2H2-type domain-containing protein)
- attf-4 (AT hook-containing protein attf-4)
- nhr-67 (Nuclear hormone receptor family member nhr-67)
- elt-1 (GATA-type domain-containing protein;Transcription factor elt-1)
- lin-26 (Transcription factor lin-26)
- hnd-1 (Hand transcription factor 1)
- nhr-25 (Nuclear hormone receptor family member nhr-25)
- tps-2 (Alpha,alpha-trehalose-phosphate synthase;Trehalose-6-phosphate phosphatase C-terminal domain-containing protein)
- tbx-11 (Putative T-box protein 11)
- nfyb-1 (Nuclear transcription factor Y subunit nfyb-1)
- pros-1 (Homeobox protein prospero homolog 1)
- egl-27 (Egg-laying defective protein 27;GATA-type domain-containing protein)
- his-72 (Histone H3.3 type 2)
- elt-6 (Transcription factor elt-6)
- mml-1 (BHLH domain-containing protein;Protein WBSCR14 homolog)
- pal-1 (Homeobox protein pal-1)
- hlh-3 (Helix-loop-helix protein 3)
- nhr-57 (Nuclear hormone receptor family member nhr-57)
- ceh-21 (Homeobox protein ceh-21)
- mep-1 (MOG interacting and ectopic P-granules protein 1)
- cnd-1 (Neurogenic differentiation factor 1)
- mel-28 (Protein mel-28)
- sma-9 (Transcription factor sma-9)
- moe-3 (CCCH-type zinc finger protein moe-3)
- gadr-1 (pseudo)
- sea-1 (T-box transcription factor 18)
- tbx-9 (T-box transcription factor tbx-9)
- zip-9 (BZIP domain-containing protein)
- F16B12.6 (DUF7747 domain-containing protein)
- pgp-2 (ABC-type xenobiotic transporter)
- aptf-4 (Transcription factor aptf-4)
- pgp-3 (Multidrug resistance protein pgp-3)
- alr-1 (Homeobox ARX homolog alr-1)
- nhr-23 (Nuclear hormone receptor family member nhr-23)
- elt-2 (Transcription factor elt-2)
- mab-5 (Homeobox protein mab-5)
- dhhc-10 (Palmitoyltransferase)
- cdc-5L (Cell division cycle 5-like protein)
- nhr-68 (NR LBD domain-containing protein;Nuclear hormone receptor family member nhr-68)
- hlh-26 (Helix-loop-helix protein 26)
- swsn-7 (ARID domain-containing protein;SWI/SNF chromatin remodeling complex subunit swsn-7)
- unc-130 (Forkhead box protein unc-130)
- skr-8 (Skp1-related protein)
- hlh-1 (Myoblast determination protein 1 homolog)
- hmg-11 (HMG)
- cep-1 (Transcription factor cep-1)
- myrf-2 (Myelin regulatory factor homolog 2, N-terminal)
- madf-10 (MADF domain-containing protein)
- ceh-16 (Homeobox protein engrailed-like ceh-16)
- ceh-27 (Homeobox domain-containing protein)
- lin-32 (Protein lin-32)
- vab-7 (Homeobox protein vab-7)
- pbrm-1 (Bromo domain-containing protein;HMG box domain-containing protein)
- hmg-1.2 (High mobility group protein 1.2)
- tbx-38 (T-box protein 38)
- sup-37 (C2H2-type domain-containing protein)
- lsy-27 (Zinc finger protein lsy-27)
- nhr-2 (Nuclear hormone receptor family member nhr-2)
- tbx-35 (T-box transcription factor tbx-35)
- ZK185.1 (C2H2-type domain-containing protein;Coiled-coil domain-containing protein 52)
- tlp-1 (Zinc finger protein tlp-1)
- B0310.2 (C2H2-type domain-containing protein;Putative zinc finger protein B0310.2)
- irx-1 (Putative iroquois-class homeodomain protein irx-1)
- eor-1 (C2H2-type domain-containing protein;Zinc finger protein)
- nob-1 (Homeobox protein nob-1)
- C50F7.5 (Basic proline-rich protein)
- zip-8 (bZIP transcription factor 8)
- hsp-3 (Heat shock 70 kDa protein C)
- attf-2 (AT hook Transcription Factor family)
- lir-2 (C2H2-type domain-containing protein)
- lin-1 (ETS domain-containing protein)
- nhr-171 (Nuclear receptor domain-containing protein)
- cwn-1 (Protein Wnt-1)
- tbx-8 (T-box transcription factor tbx-8)
- saeg-2 (Suppressor of activated egl-4 protein 2)
- C25D7.10 (TPT domain-containing protein)
- hlh-16 (BHLH domain-containing protein)
